# positive regulation of proteasomal protein catabolic process (GO:1901800)

Organism: Danio rerio
Source: FishEnrichr library GO Biological Process 2018
Set type: genes annotated to a Gene Ontology biological process

Genes (31):
lonrf1 rnf19a LOC558876 rnf217 tmem259 klhl40b LOC100333926 ankib1a rnf14 trib2 klhl40a prkn si:ch1073-440b2 trib1 wu:fj30f06 rnf144b rnf19b arih2 rnf144aa sirt2 LOC794117 si:ch211-278j3 ankib1b si:ch211-284e13 rnf144ab
arih1l stub1 si:ch211-212k18 arih1 clu trib3
